GO Biological Process GeneRIF
Organism: Danio rerio
Source: FishEnrichr
Each entry lists genes linked to the term through PubMed papers that mention both.

## muscle cell fate commitment (GO:0042693)
Genes: met, hgfb, shha, gata5, hgfa, gata6, tmem88a

## muscle fiber development (GO:0048747)
Genes: nfixa, 192346, prdm1a, ddx39ab, mymk, dyrk2, sox6

## muscle organ morphogenesis (GO:0048644)
Genes: tbx5a, isl1a, nkx2.7, nkx2-5, cyp26b1, ddx27, wwtr1

## muscle tissue morphogenesis (GO:0060415)
Genes: tbx5a, isl1a, nkx2.7, nkx2-5, cyp26b1, ddx27, wwtr1

## myeloid cell development (GO:0061515)
Genes: foxq1a, spi1b, myd88, sp7, foxq1b, ism1, kdm6bb

## myo-inositol transport (GO:0015798)
Genes: ptbp1a, inppl1a, inppl1b, bcl2l10, inpp5d, ippk, tpcn2

## myoblast fusion (GO:0007520)
Genes: jam2a, jam2b, pax7a, dcaf7, dysf, pax7b, smyd1b, jam3b

## negative regulation of ATPase activity (GO:0032780)
Genes: nfixa, 192346, gli2a, gli1, kif7, sox6

## negative regulation of GTPase activity (GO:0034260)
Genes: sox10, 192346, ppardb, nf1a, rgs2, nf1b

## negative regulation of MAP kinase activity (GO:0043407)
Genes: nf1a, smad4a, nf1b, dkk3a, mapk14a

## negative regulation of MAPK cascade (GO:0043409)
Genes: 192346, snai1a, smad4a, dkk3a, mapk14a

## negative regulation of cell division (GO:0051782)
Genes: nfixa, rab5aa, sox2, ift54, sox6, 192346

## negative regulation of cell growth (GO:0030308)
Genes: sox10, ptk2ab, 192346, vegfaa, ppardb, smarca4a, rgs2, flt1

## negative regulation of cell proliferation (GO:0008285)
Genes: sox10, ptk2ab, 192346, tp53, ppardb, smarca4a, rgs2

## negative regulation of chondrocyte development (GO:0061182)
Genes: ptk2ab, 192346, ube2ib, fgfr1a, fgfr2

## negative regulation of cytoplasmic translation (GO:2000766)
Genes: cry1a, per2, clocka, grnb, 192346

## negative regulation of dephosphorylation (GO:0035305)
Genes: ptpn9a, stat3, socs3a, stat6, socs1a, hipk2, tbk1

## negative regulation of endothelial cell differentiation (GO:0045602)
Genes: bmp2b, vegfaa, sox7, flt1, sox18

## negative regulation of fibroblast growth factor receptor signaling pathway (GO:0040037)
Genes: fgf8a, sp5l, cxcl12a, fgf1a, fgf20a, fgf24, fgfr1a

## negative regulation of hematopoietic progenitor cell differentiation (GO:1901533)
Genes: cebpa, spi1b, gata1a, bmi1a, kmt2a

## negative regulation of hematopoietic stem cell differentiation (GO:1902037)
Genes: cebpa, spi1b, gata1a, bmi1a, kmt2a

## negative regulation of hh target transcription factor activity (GO:1990787)
Genes: gli2a, en2a, shha, gli1, dzip1, kif7

## negative regulation of inflammatory response (GO:0050728)
Genes: dre-mir-146b-1, mir146a, cd180, ly86, id1, il1b, socs1a, traf6

## negative regulation of insulin receptor signaling pathway (GO:0046627)
Genes: igf1, igf1ra, igf1rb, bmp2b, igf2a, ptpn6

## negative regulation of myeloid cell differentiation (GO:0045638)
Genes: cebpa, gata1a, ptenb, kmt2a, runx1, spi1b

## negative regulation of non-canonical Wnt signaling pathway (GO:2000051)
Genes: ptk7b, wnt4, ctnnb1, gsk3ba, eaf1, eaf2, ccr7, wnt11

## negative regulation of protein binding (GO:0032091)
Genes: nfixa, rab5aa, sox6, 192346

## negative regulation of protein dephosphorylation (GO:0035308)
Genes: ptpn9a, stat3, socs3a, stat6, socs1a, hipk2, tbk1

## negative regulation of protein kinase B signaling (GO:0051898)
Genes: 192346, gsk3ba, cdc42, ptenb, ptena

## negative regulation of protein processing (GO:0010955)
Genes: mir126a, ptpn9a, cebpa, stat3, grnb, ptenb

## negative regulation of protein secretion (GO:0050709)
Genes: 192346, gsk3ba, cse1l, grnb, ptpn6, il1b, pkd2

## negative regulation of protein targeting to membrane (GO:0090315)
Genes: ptk7b, cyp1a, wnt8a, ahr2, slc35c1

## negative regulation of protein tyrosine kinase activity (GO:0061099)
Genes: ptk7b, igf1, igf1ra, igf1rb, bmp2b, lingo1b, foxh1, kdrl

## negative regulation of reactive oxygen species biosynthetic process (GO:1903427)
Genes: dre-mir-182, nfe2l2b, per2, cat, foxo1a

## negative regulation of reactive oxygen species metabolic process (GO:2000378)
Genes: dre-mir-182, nfe2l2b, per2, cat, foxo1a

## negative regulation of transcription by RNA polymerase II (GO:0000122)
Genes: dre-mir-26b, her1, ctdsp2, her7, supt5h

## negative regulation of transforming growth factor beta receptor signaling pathway (GO:0030512)
Genes: smad2, tgfb1a, smad4a, piwil2, foxh1, smad3a, kdrl

## negative regulation of translation (GO:0017148)
Genes: ptpn9a, tp53, stat3, nrp1a, hes6, gja4, gja5b

## neural plate pattern specification (GO:0060896)
Genes: fsta, chrd, nog1, mib1, epb41l5

## neural retina development (GO:0003407)
Genes: dre-mir-9-1, cct2, rho, vegfaa, fbl, kif3a, zic2a

